# FAM170A (family with sequence similarity 170 member A)

Organism: Homo sapiens
Source: ChEA3 tissue library, innate immunity
Content: genes co-expressed with the factor in samples of this tissue

Co-expressed genes (300):
RP11-795A2.3, RP11-795A2.2, AIFM1P1, CTC-457E21.4, RP11-972P1.8, AC004941.5, MYBPC1, RP4-800O15.3, KB-1205A7.1, NDUFAF4P4, RP1-131F15.2, AC008264.4, AC068724.1, MYRFL, ALG1L3P, RP5-1106H14.1, AC066692.3, RP11-293B20.2, H4C10P, RP11-8P13.1, MAGEA9B, LRIT2, TERF1P5, NDUFA3P1, RP11-176H8.3,
RP3-405J10.5, RP11-330C7.3, GREP1, KCNK12, RP11-114F3.5, CH507-152C13.4, RPL7P25, RP11-177A2.5, CTD-2017C7.3, SLC25A15P5, RP11-39E3.4, RP11-382B18.3, GPR52, CRYZP1, YWHAEP7, HMGB3P22, SFTPA2, CTB-102L5.4, DPY19L1P2, RP11-631M21.7, UPF3AP3, PDCD5P2, RP11-578F21.1, FAM32BP, RP11-10K17.3,
OR7E97P, FMO6P, B3GALNT1P1, EXTL1, RPL18P10, CYP4F60P, RP3-415N12.1, AL355480.4, ST7, RP11-259P15.1, RPL9P30, HNRNPA1P64, UPK3BP1, RPL7P26, AC016894.1, GAPDHP62, SPINK2, TTLL6, RP11-151F5.2, AC007881.4, LEAP2, MRPL30P1, CLNK, RP11-298A10.1, RPL17P22,
RPL29P33, MARCHF10, TTC3P1, CYP4F32P, RP11-1415C14.3, SHCBP1L, FAM241B, AMD1P3, AC133965.1, TPI1P3, PAX4, NPM1P23, BIN2P1, CYP4F62P, ANKRD20A4P, ARGFX, CYP2F2P, GPR31, SFXN4, HIF3A, WNT4, HARBI1, RP11-77K12.7, RP11-397E7.1, ATP5MFP6,
ZNF485, ELOCP19, ZNF816, C17orf100, AC023491.2, ZC3HAV1L, DND1, RP5-1021I20.4, MYADML, IQCB2P, KATNA1, KATNBL1P1, LDHBP1, ANKRD34C, NPIPB8, PFN1P8, CYP2W1, AC002400.1, CLEC9A, ACTG1P23, RP11-454F8.2, RPL29P14, PIK3C2G, NKPD1, ALG1L2,
AC004076.7, STRA6, RPL10P14, FAM227B, CTSE, TAF9BP1, SMIM18, LRRC37A6P, RP11-1079J22.1, RP11-193H5.2, RP11-124L9.1, RP11-266L9.1, PHB1P19, AC104451.2, AC004453.8, C3orf52, PAH, AMIGO3, ATP13A5, STPG4, APOF, TPTEP1, PLEKHM3, FAR2P3, RPS19P3,
RPS15AP16, ELF5, AC097523.1, SLC29A2, TMEM101, HTATSF1P2, DEUP1, RP11-260N14.1, CNFN, MESP2, AC016734.2, TRDN, MRPL53P1, P2RY14, ORC3, RP11-492D6.3, DCLRE1C, PBOV1, XXBAC-BCX105D18.9, TUBA5P, CDK4P1, OVCH2, ERP27, TMPRSS7, TMOD4,
SNAP47, MTFR1L, CCSER1, RP11-941H19.1, FANCM, RP11-114G11.3, RAD51B, PMS2P9, GTF3C2, RP1-292B18.1, RP1-27O5.3, CTD-2012J19.1, GOT2P2, ZNF563, RPS7P15, ZSCAN4, HIF1AN, RPS26P11, NPM1P37, FAM181B, TRGV3, GOT2P3, TMEM221, ZNF700, ZNF780B,
CEACAM3, PPEF1, TAF11, PRMT1P1, ZNF304, PPIAL4E, XDH, BRDT, RP5-1028K7.3, CYP4F25P, AASDH, AOC4P, FOXB1, SLC7A13, USP9YP3, KCNJ16, RP11-203I2.2, SLC36A3, CNR2, U47924.6, UGT3A1, RP3-342P20.2, COG2, FAM180A, AC105052.1,
TRAPPC9, AC005086.3, RP11-195B21.3, FAM86B1, GPN1, LLNLF-173C4.1, CEP128, FAM234A, TRMT2B, IMPG2, LA16C-306E5.2, FTH1P4, IAPP, HAUS4, SLC7A9, ABCG5, HCFC2, TSACC, CRIP3, PRH1, SNX25, XAGE5, ZNF324B, MISP, DUS4L,
ARGFXP1, LGR6, CLDN19, JKAMP, CYP4B1, TAGLN2P1, GALT, FASTKD2, CYP2E1, VCF1, DNASE1L3, SAMD7, MARS2, SHOC1, RPL15P2, MTERF1, CTD-2583A14.10, AKNAD1, ZNF91, PTGES2, NDRG3, SPDYE21, ZNF468, RP11-111F16.2, RNF32,
TUBGCP4, METTL25, RP11-974F13.5, OAT, PRUNE1, CLDN15, RP11-20O24.4, GRAMD2A, ZNF511-PRAP1, ACTG1P4, NOA1, HLA-DRB2, ACSM6, VPS45, ENO4, HLA-DOB, WDR4, RP11-124D2.7, RP11-570L14.1, TKFC, ARHGEF38, ACBD4, HYLS1, NYAP2, ZNF773
